Organism: Mus musculus
Source: MSigDB 2026.2.Mm, Mammalian Phenotype Ontology

Members (46):
- Lipg (lipase G, endothelial type)
- Ifngr1 (interferon gamma receptor 1)
- Trpv4 (transient receptor potential cation channel, subfamily V, member 4)
- Cd44 (CD44 antigen)
- Rac2 (Rac family small GTPase 2)
- Id1 (inhibitor of DNA binding 1, HLH protein)
- Sox18 (SRY (sex determining region Y)-box 18)
- Piezo1 (piezo-type mechanosensitive ion channel component 1)
- Rock1 (Rho-associated coiled-coil containing protein kinase 1)
- Clic4 (chloride intracellular channel 4)
- Palmd (palmdelphin)
- Mfsd2a (MFSD2 lysolipid transporter A, lysophospholipid)
- Ecscr (endothelial cell surface expressed chemotaxis and apoptosis regulator)
- Ncf1 (neutrophil cytosolic factor 1)
- Adamts7 (ADAM metallopeptidase with thrombospondin type 1 motif 7)
- Cbs (cystathionine beta-synthase)
- Adipoq (adiponectin, C1Q and collagen domain containing)
- Nostrin (nitric oxide synthase trafficker)
- Sdc2 (syndecan 2)
- Arhgef4 (Rho guanine nucleotide exchange factor 4)
- Anxa1 (annexin A1)
- Ptafr (platelet-activating factor receptor)
- Nrarp (Notch-regulated ankyrin repeat protein)
- Atp2a2 (ATPase, Ca++ transporting, cardiac muscle, slow twitch 2)
- S1pr1 (sphingosine-1-phosphate receptor 1)
- Arhgef26 (Rho guanine nucleotide exchange factor 26)
- Cttn (cortactin)
- P2rx4 (purinergic receptor P2X, ligand-gated ion channel 4)
- Esm1 (endothelial cell-specific molecule 1)
- Ngf (nerve growth factor)
- Erg (ETS transcription factor)
- Bmp4 (bone morphogenetic protein 4)
- Entpd1 (ectonucleoside triphosphate diphosphohydrolase 1)
- Efemp2 (epidermal growth factor-containing fibulin-like extracellular matrix protein 2)
- Esr1 (estrogen receptor 1 (alpha))
- Hprt1 (hypoxanthine phosphoribosyltransferase 1)
- Git1 (GIT ArfGAP 1)
- Ctss (cathepsin S)
- Atp2a3 (ATPase, Ca++ transporting, ubiquitous)
- H2ax (H2A.X variant histone)
- Slc4a7 (solute carrier family 4, sodium bicarbonate cotransporter, member 7)
- Aggf1 (angiogenic factor with G patch and FHA domains 1)
- Shc1 (src homology 2 domain-containing transforming protein C1)
- Cd151 (CD151 antigen)
- Nos3 (nitric oxide synthase 3, endothelial cell)
- Lif (leukemia inhibitory factor)

Gene set: MP_ABNORMAL_VASCULAR_ENDOTHELIAL_CELL_PHYSIOLOGY
anomaly in the function of the cells that line the vasculature
Exact source: MP:0004003
